# carbohydrate phosphorylation

Organism: Bos taurus
Source: Gene Ontology annotations
Aspect: biological process
Evidence codes: IEA electronic annotation; ISS sequence or structural similarity

The process of introducing a phosphate group into a carbohydrate, any organic compound based on the general formula Cx(H2O)y.

Genes annotated directly (1):
- GNPTG (N-acetylglucosamine-1-phosphate transferase subunit gamma): involved in, ISS

Genes annotated directly: involved in, IEA (6):
GALK2 TKFC POMK GNPTAB RBKS GALK1

Identifier: GO:0046835
Parent terms: is a carbohydrate metabolic process; is a phosphorylation
